Organism: Sus scrofa
Source: Gene Ontology annotations
Aspect: molecular function
Evidence codes: IBA biological aspect of ancestor; IEA electronic annotation

Genes annotated directly (1):
- ACADL: enables, IEA; IBA

Genes annotated directly: enables, IEA (4):
ACAD11, ACAD9, ACADM, ACADVL

GO term: long-chain fatty acyl-CoA dehydrogenase activity
Catalysis of the reaction: a long-chain 2,3-saturated fatty acyl-CoA + H+ + oxidized [electron-transfer flavoprotein] = a long-chain (2E)-enoyl-CoA + reduced [electron-transfer flavoprotein]. A long-chain fatty acid has an aliphatic tail containing 13 to 22 carbons.
Identifier: GO:0004466
Synonyms: long-chain-acyl-CoA dehydrogenase activity
Parent terms: is a acyl-CoA dehydrogenase activity
